# Mbd2 (methyl-CpG binding domain protein 2)

Organism: Mus musculus
Source: RegNetwork

Targets (33):
- Rbbp4 (retinoblastoma binding protein 4, chromatin remodeling factor)
- Mta3 (metastasis associated 3)
- Sall1 (spalt like transcription factor 1)
- Hr (Hr, lysine demethylase and nuclear receptor corepressor)
- Hdac10 (histone deacetylase 10)
- Morf4l1 (mortality factor 4 like 1)
- Hdac1 (histone deacetylase 1)
- Rbbp7 (retinoblastoma binding protein 7, chromatin remodeling factor)
- Hdac8 (histone deacetylase 8)
- Hdac4 (histone deacetylase 4)
- Gatad2b (GATA zinc finger domain containing 2B)
- Ing2 (inhibitor of growth family, member 2)
- Zfp217 (zinc finger protein 217)
- Phf12 (PHD finger protein 12)
- Mbd3 (methyl-CpG binding domain protein 3)
- Hdac6 (histone deacetylase 6)
- Gata1 (GATA binding protein 1)
- Satb2 (special AT-rich sequence binding protein 2)
- Hdac7 (histone deacetylase 7)
- Csnk2a1 (casein kinase 2, alpha 1 polypeptide)
- Cbx5 (chromobox 5)
- Hdac11 (histone deacetylase 11)
- Sall4 (spalt like transcription factor 4)
- Ppia (peptidylprolyl isomerase A)
- Hdac2 (histone deacetylase 2)
- Tfcp2l1 (transcription factor CP2-like 1)
- Suds3 (suppressor of defective silencing 3 homolog (S. cerevisiae))
- Sap18 (Sin3A-associated polypeptide 18)
- Mta2 (metastasis-associated gene family, member 2)
- Gatad2a (GATA zinc finger domain containing 2A)
- Sap30 (Sin3A associated protein 30)
- Mapk3 (mitogen-activated protein kinase 3)
- Phf21a (PHD finger protein 21A)
